Gene list: CHAGOK1 LUNG
Species: Homo sapiens
Database: Enrichr library Cancer Cell Line Encyclopedia
Set type: genes highly expressed in a cancer cell line relative to other lines
Resource: https://portals.broadinstitute.org/ccle/home

Genes (244):
KANSL2, PCDHB9, LOC100506414, HOXD8, HGSNAT, IRX4, USP43, CACNB1, TRPV6, LOC100505659, SERPINA2, LINC01312, GARIN1B, MYNN, LOC100507419, POU3F4, RASL11B, SLC16A11, SLC48A1, MGAT5, TTC23L, LOC100652798, GALNT9, GARIN4, DPPA2,
LOC100506999, SPATA12, PPIL6, LOC375196, SLC25A47, KCNE1, MCHR2, SPAG8, H1-8, LOC100507206, ITPRID1, TMEM106C, LOC100652965, LRTM2, CAPNS2, LOC645321, WWTR1-AS1, HOXD10, LOC727944, ATP11A, GZMB, LINC00319, LOC100506851, MEIOB, LCN1,
ZBTB35, C5orf34, ZNF750, LOC100505484, SALL3, CCN5, LOC282980, LOC415056, LOC648987, PRELID3B, RAB36, ENDOU, FLJ32255, LOC100506834, NMUR1, STEAP4, PPP1R3D, CD99P1, OR2L2, STX16, KRTAP10-11, PSG4, PLIN4, MORN3, TSPEAR-AS1,
GLP1R, TCHH, SIK2, ZBED1, CCSAP, TAC4, ANKRD60, CYP46A1, WFDC10A, FAM238C, KLF17, F13B, TP53TG5, SIK1, ARF3, ZNF641, WDR38, DIRAS2, LOC340107, PCDH11Y, LINC00482, CDYL2, FZD10-AS1, LINC00473, LOC100507150,
NR5A1, FBXL19-AS1, LOC221122, SEMA6D, PAK6-AS1, SCT, KCNA10, LOC100506312, KLHL10, TSSK2, ST7-AS2, NFATC2, ODAD1, CGA, ANXA2R, LOC100506418, CNTFR, SNORD8, LOC100505928, WNT9B, C10orf67, GLYAT, SLITRK2, LOC728012, ZFP42,
LILRB3, SLC47A2, TMC1, VWA3A, DMXL1, LOC100507362, TEX47, LOC402160, KRT83, ADCY6, ACP4, LELP1, SCNN1A, LILRA4, DEFB127, CFAP52, LOC400027, GRAMD2A, LINC02716, SCAF11, ADRA2C, ALPI, NRAD1, ECEL1, SAGE1,
CIMAP1C, TEKTL1, FAM217B, FSHR, RHPN1-AS1, LOC100507146, WDR31, CCL27, ZNF331, LOC100507630, GSTA3, FNTA, DRC7, LOC100507007, TPPP2, BNIPL, B3GAT1-DT, LOC144438, ANKUB1, LOC100506553, C4orf17, HTR1E, LOC100506730, OR4D1, RAB22A,
NRG4, CCNT1, LAMB4, LOC100286938, SENP1, CDKL5, CFAP126, LOC100128840, GCNT7, MYADML2, CUX1, TNP2, CA7, CLTCL1, NAALADL2, LOC339685, LOC284788, SPATA31F2P, TXNDC2, GHRL, ARL10, LOC149134, HOXD3, ANO2, VGLL3,
TMEM267, PRM1, CLEC2L, ENPP7, NLRP14, C1QTNF12, FGD5, DSPP, CAPN6, IREB2, C14orf180, PSG5, KAT6A, ABCA8, CFAP100, PLEKHG4B, FZD10, DNAJC5G, DDX23, C3P1, FAM170A, SYCP2, PLAC4, CLCA2, CYP2A6,
HDAC4, FTCDNL1, LOC100132356, ASB8, FSHB, RPAP3, LOC100129662, LOC100507024, GREM2, DNAI1, PDZD2, HCRTR1, HOXD9, PROM2, DACT2, PCDHA3, SHC4, ATP6V1B1, BASP1-AS1
